Organism: Homo sapiens
Source: ChEA3, GTEx co-expression library
Content: the 300 genes whose expression follows the factor's most closely across GTEx samples

Co-expressed genes (300):
ZNF84, ZSCAN20, PRIMPOL, ZNF699, CASP8AP2, MTX3, DNAJC13, ALG11, STAG1, CDC73, UTP23, PURA, RECQL, ZNF639, ICE1, HMGN4, CWC22, ZNF354C, ZNF501, ZNF70, POLK, ZSCAN21, RBM27, KCTD18, ZNF45,
MTDH, PITPNB, USP34, ZNF805, SEC23A, ZCCHC4, MBTPS2, KRR1, APOOL, ABRAXAS1, ALKBH8, POLR1F, RAB3GAP2, ERCC6L2, ROCK1, SRFBP1, KLHL20, PCGF6, RNASEH1, ZBTB38, MBNL1, TYW3, ZC3H7A, MED1, DEK,
GLUD1P3, HCG11, TRIM56, ALG10B, PIK3CA, TAF2, RIOK2, AIMP1, STXBP4, TTF1, CDC5L, TSTD3P, BAZ1B, ZXDA, COPS2, MCPH1, ZNF234, PBRM1, ZNF225, YY2, SMARCE1, DDX50, CFAP97, ZNF383, ZNF665,
DDX6, SRSF10, ZNF148, LINC00630, SLC7A6OS, ANO6, THAP1, ZNF283, ITGB1, ZNF197, DDX18, TAF1A, PCDHGB3, ATF1, ZNF670-ZNF695, VIRMA, ZNF155, FCF1, TWSG1, ZNF619, YTHDF3, IPO7, WDCP, ZNF573, SHPRH,
RO60, RALGAPA1P1, ANAPC10, MTREX, ZNF623, SCAF11, AIRIM, MKLN1, ZNF644, ZSCAN23, PABPC5, AIDA, PPP2R5E, C11orf58, TAF5L, QNG1, LYSMD3, ZNF221, CHAMP1, USP9X, DHX29, WASHC5, ARSK, TIGD7, ZNF597,
AP4E1, ZNF790, RAD50, ATRX, TNPO1, ZNF845, VRK2, MMGT1, HDX, TRIM44, RSL24D1, ZZZ3, UTP14C, METTL15, FAT4, ZNF397, ZEB1, RAB3GAP1, EEA1, ATG5, TCEA1, TIMM23B, BLOC1S5, POGLUT2, ZNF527,
RSF1, YME1L1, ZNF649, SOCS4, TRMT61B, CDC27, CLCC1, PRPF18, CEBPZ, ERCC8, CYB5R5, KLHL9, FAM133B, HMGN3-AS1, ZBTB6, ANAPC1, WDR44, ZNF891, STAG2, ZNF765, PHC3, ENTPD1-AS1, POLA1, CHURC1, AP3M1,
SP2-AS1, TSTD2, ZNF17, SMCR8, WASHC4, BTBD7, RHBDD1, DDX19A, EEF1AKMT1, KIAA1143, UBXN2A, UPF2, ESD, RAB30-DT, TRIM32, SETD7, ZNF852, ZNF71, IPO8, RC3H2, TTC33, USP8, DBR1, DNAJC24, SSR4P1,
MAP7D3, POMK, SZRD1, METTL18, ZNF224, BPNT2, ZBTB2, SMNDC1, NUFIP1, LATS1, MCMBP, SNRPB2, CHM, RBM43, RPAP3, ALG10, ZBTB8A, NANP, INTS12, ABCB10, EIF2S1, VEZF1, TOR1AIP1, SOCS5, RIC1,
PCDHGB4, TCF12, RAB23, FHIP2A, LARP7, LAMC1, CCNG1, SLC30A6, NSMCE2, ETAA1, PPIG, NBEAL1, ACVR1, LATS2, GINM1, HYCC1, CLIC4, KLHL27, IMMP2L, CPED1, ZNF264, EPC2, FKBP7, BECN1, HAUS1,
ZNF26, UGDH-AS1, RFXAP, KIRREL1, ATP11C, ESYT2, ENOX2, WDR70, PCDHGA7, GEMIN5, VPS26C, METTL16, ZNF625, SYDE1, OTUD6B, CRIM1, UBE2Q2, WRN, AGPS, UBE3C, LSM14A, CALU, BFAR, PYROXD1, RAP2C-AS1,
VCL, ZFHX3, DTWD1, MAVS, POLR2B, MTHFD2, TMA16, TTC27, WASHC2C, ZNF880, SEC23IP, ZNF620, AZI2, CORO1C, CAPN7, ZNF778, UEVLD, ESF1, RRP15, GTF2H2C, MYNN, FTO, FERMT2, FAM20B, GUSBP5

Transcription factor: ZNF322 (zinc finger protein 322)
